REACTOME_RRNA_PROCESSING_IN_THE_MITOCHONDRION
Homo sapiens, MSigDB 2026.2.Hs, Reactome pathways

rRNA processing in the mitochondrion

Exact source: R-HSA-8868766

Members (19):
RCC1L, ELAC2, MRM1, TFB1M, TRMT10C, FASTKD2, TRUB2, MT-RNR2, NGRN, RPUSD4, RPUSD3, MTERF3, MTERF4, MRM3, NSUN4, MRM2, PRORP, MT-RNR1, HSD17B10
